# Odontogenic Cysts

Organism: Homo sapiens
Source: Harmonizome dataset DisGeNET Gene-Disease Associations
Set type: disease
Association: gene-disease associations curated from genetic association studies
Measurement: genetic association by data aggregation from genome-wide association and other genetic association studies

Genes (29):
- GLI1 (GLI family zinc finger 1)
- ARHGAP24 (Rho GTPase activating protein 24)
- BMP4 (bone morphogenetic protein 4)
- MDM2 (MDM2 proto-oncogene)
- NOTCH1 (notch receptor 1)
- HPSE (heparanase)
- BSG (basigin (Ok blood group))
- TP63 (tumor protein p63)
- MAML2 (mastermind like transcriptional coactivator 2)
- CASP3 (caspase 3)
- SOX2 (SRY-box transcription factor 2)
- TP53 (tumor protein p53)
- CKAP4 (cytoskeleton associated protein 4)
- AIDA (axin interactor, dorsalization associated)
- BCL2 (BCL2 apoptosis regulator)
- PCNA (proliferating cell nuclear antigen)
- CCL28 (C-C motif chemokine ligand 28)
- MKI67 (marker of proliferation Ki-67)
- CDKN2A (cyclin dependent kinase inhibitor 2A)
- FGF8 (fibroblast growth factor 8)
- PDPN (podoplanin)
- TP73 (tumor protein p73)
- PTCH1 (patched 1)
- RPE65 (retinoid isomerohydrolase RPE65)
- TNF (tumor necrosis factor)
- UVRAG (UV radiation resistance associated)
- HIF1A (hypoxia inducible factor 1 subunit alpha)
- IL1A (interleukin 1 alpha)
- IL10 (interleukin 10)

Link: https://www.disgenet.org/browser/0/1/0/C0028879
